Organism: Homo sapiens
Source: Harmonizome dataset Pathway Commons Protein-Protein Interactions
Set type: interacting protein
Association: protein-protein associations from low-throughput or high-throughput protein-protein interaction data
Measurement: association by data aggregation

Genes (3):
UBQLN4, UBQLN1, SGTB

Gene list: SERPINI2
serpin peptidase inhibitor, clade I (pancpin), member 2. The gene encodes a member of a family of proteins that acts as inhibitors of serine proteases. These proteins function in the regulation of a variety of physiological processes, including coagulation, fibrinolysis, development, malignancy, and inflammation. Expression of the encoded protein may be downregulated during pancreatic carcinogenesis. Alternative splicing results in multiple transcript variants for this gene. [provided by RefSeq, Jan 2013] (NCBI Entrez Gene Database, 5276)
Link: http://www.ncbi.nlm.nih.gov/gene/5276
